GO term: pyrimidine nucleobase metabolic process
Species: Escherichia coli K-12
Database: Gene Ontology annotations
Description: The chemical reactions and pathways involving pyrimidine nucleobases, 1,3-diazine, organic nitrogenous bases.
Identifier: GO:0006206
Synonyms: pyrimidine base metabolic process; pyrimidine base metabolism
Parent terms: is a nucleobase metabolic process; is a pyrimidine-containing compound metabolic process
Child terms with annotated genes: pyrimidine nucleobase catabolic process (12); pyrimidine nucleobase biosynthetic process (14); cytosine metabolic process (1); thymine metabolic process (4); uracil metabolic process (11)
Aspect: biological process
Evidence codes: EXP inferred from experiment; IEA electronic annotation

Genes annotated directly (1):
- upp (uracil phosphoribosyltransferase): acts upstream of or within, EXP PMID:1371255

Genes annotated directly: involved in, IEA (4):
- rihB (pyrimidine-specific ribonucleoside hydrolase RihB)
- deoA (thymidine phosphorylase)
- rihA (pyrimidine-specific ribonucleoside hydrolase RihA)
- rihC (ribonucleoside hydrolase RihC)

Further genes annotated to more specific terms (25):
- pyrD (dihydroorotate dehydrogenase, type 2)
- pyrE (orotate phosphoribosyltransferase)
- carB (carbamoyl-phosphate synthetase large subunit)
- pyrG (CTP synthetase)
- codA (cytosine/isoguanine deaminase)
- ulaD (3-keto-L-gulonate-6-phosphate decarboxylase UlaD)
- pyrC (dihydroorotase)
- rutG (pyrimidine:H(+) symporter)
- pyrI (aspartate carbamoyltransferase, PyrI subunit)
- pyrF (orotidine-5'-phosphate decarboxylase)
- carA (carbamoyl-phosphate synthetase small subunit)
- rutF (FMN reductase RutF)
- rutB (ureidoacrylate amidohydrolase)
- pyrB (aspartate carbamoyltransferase catalytic subunit)
- ydfG (3-hydroxy acid dehydrogenase YdfG)
- rutA (pyrimidine monooxygenase RutA)
- sgbH (3-keto-L-gulonate-6-phosphate decarboxylase SgbH)
- hyuA (phenylhydantoinase)
- rutD (putative aminoacrylate hydrolase RutD)
- preT (dihydropyrimidine dehydrogenase (NAD(+)) subunit PreT)
- yjjG (pyrimidine 5'-nucleotidase YjjG)
- pyrL (pyrBI operon leader peptide)
- preA (dihydropyrimidine dehydrogenase (NAD(+)) subunit PreA)
- rutC (3-aminoacrylate deaminase)
- rutE (putative malonic semialdehyde reductase)
